Organism: Canis lupus familiaris
Source: Gene Ontology annotations
Aspect: molecular function
Evidence codes: IBA biological aspect of ancestor; IEA electronic annotation

Genes annotated directly (6):
- LOC612587: enables, IBA; IEA
- A0A8I3PFZ0: enables, IBA
- EIF3F: enables, IEA; IBA
- EIF2S2: enables, IBA; IEA
- EIF2B5: enables, IEA; IBA
- GLE1 (GLE1 RNA export mediator): enables, IBA; IEA

Genes annotated directly: enables, IEA (9):
LARP1 SYT11 TRIM32 POLR2G LOC479795 EIF4EBP1 EIF3M ZPR1 EIF3B

Further genes annotated to more specific terms (9):
C8orf88, EIF4EBP2, EIF4EBP3, EIF4G1, EIF5, HHEX, NCK1, PPP1R15A, PPP1R15B

GO term: translation initiation factor binding
Binding to a translation initiation factor, any polypeptide factor involved in the initiation of ribosome-mediated translation.
Identifier: GO:0031369
Parent terms: is a protein binding
Child terms with annotated genes: eukaryotic initiation factor 4E binding (7); eukaryotic initiation factor eIF2 binding (4)
